hemochromatosis type 4
Danio rerio, Alliance of Genome Resources disease annotations

A hemochromatosis that has material basis in heterozygous mutation in the SLC40A1 gene on chromosome 2q32.

Identifier: DOID:0111028
Synonyms: autosomal dominant hereditary hemochromatosis; ferroportin disease; hemochromatosis, autosomal dominant; hemochromatosis due to defect in ferroportin; HFE4
Parent terms: is a hemochromatosis
Evidence codes: IEA electronic annotation

Associated genes (1):
- slc40a1 (solute carrier family 40 member 1): implicated via orthology, IEA based on SLC40A1 (Hsa), Slc40a1 (Mmu)
